# LIN28B (lin-28 RNA binding posttranscriptional regulator B)

Organism: Homo sapiens
Source: ChIP-Atlas target genes
Method: ChIP-seq peaks within 1 kb of the transcription start site, averaged over public experiments; at most 1,000 genes are listed

Genes ranked by mean peak score (1000):
MTRNR2L2, MTRNR2L8, TCEA2, WBP2, UCKL1, HIKESHI, PRCC, ST3GAL2, RAB29, KBTBD6, NOS3, TMTC3, CEP290, TBX6, TSNAXIP1, RANBP10, DDX23, KBTBD7, IFRD2, SMPD3, STAU1, BANP, NUDCD1, AHCTF1, CLPB,
PPRC1, FAM222A, CALCOCO1, CRTC2, RIC8B, AP2S1, USP48, DERL1, SCNM1, LYSMD1, UBQLN4, LAMTOR2, ZFYVE1, DYNC1I2, FEM1A, UNK, SYT3, CHMP4B, VPS50, HEPACAM2, PNKD, AAMP, BOD1, ING3, BIRC5,
CCDC146, MED15, PPP1R12C, WNK1, ELOC, CALR3, C19orf44, CEP128, TIMM21, FBXO15, HSPH1, MRPL24, SEL1L, PHF12, PHB1, STK25, CTF1, NMT1, DCAKD, INVS, ERP44, AHCYL2, SLC4A2, CDK5, VCPIP1,
C8orf44-SGK3, MITF, KMT2B, LCORL, PAFAH2, SMARCAL1, TPGS1, C1orf159, LTA4H, PPP1R13L, TMEM115, INTS9, HMBOX1, TTC33, ZNF354C, REXO2, ZNF605, ZNF225, MPI, ZSCAN22, BUB3, TRAK2, STRADB, PANK4, PTCD3,
POLR1A, DNM1L, CCDC90B, DFFA, BTRC, SYT5, MAF1, GFUS, ZNF444, TRAPPC3, ZCCHC8, ORMDL3, SLC29A2, RANGAP1, RTEL1, PEMT, CNPY2, FTL, FBXO48, APLF, CCP110, BUB1B, FIS1, MICOS13, HSD11B1L,
ATP5F1D, MMACHC, CCDC163, CHCHD3, SCAF1, CTU1, TMEM160, ZNF337, QTRT2, LIN37, CCDC191, WASF1, MAD2L1BP, GTPBP2, CDC40, CACNG7, THRAP3, ZNF37A, SOX6, C11orf58, LUC7L, ZNF354A, LARS1, NPRL2, IZUMO1,
CYB561D2, GPT2, SYMPK, FOXA3, VKORC1, ZNF749, NTAN1, UBE2V1, RABAC1, RPL18A, GSPT1, TTC13, ZNF420, RAB3C, ZNF32, MGRN1, SEC61A1, RPGRIP1L, FTO, USP35, TFPT, PRPF31, KCTD21, HSPA13, WDR87,
SIPA1L3, FASTKD1, PA2G4, SUFU, ACTR1A, NOP14, GRK4, TFEB, CNOT4, ZNF223, TMEM69, GPBP1L1, GATB, VIPAS39, AHSA1, ZNF331, ZFYVE19, DNAJC17, SCRIB, SETMAR, MAX, BOLA1, SERPINI1, PDCD10, CIAO2A,
GINS3, SMIM13, ZNF354B, TSSC4, DESI2, ZMAT5, UQCR10, ZNF527, COA3, CNTD1, INPP5B, SEC11C, FBXW11, MTRF1, PPP1R12B, AP2M1, TMEM245, SLC35B4, THYN1, ACAD8, SDCCAG8, CEP170, ZUP1, ZFYVE28, SNAPC3,
CFAP99, WDFY2, IFRD1, FAM185A, CSRNP2, MAMSTR, SLC25A19, UBR2, TRAF7, WRAP53, TP53, FBXO46, B3GALNT2, PHF13, DNAAF3, ZDHHC14, HSP90B1, AKIRIN2, SCAMP3, GSK3A, CAPN10, ZSWIM9, TARBP2, LIG1, LETM1,
ZGPAT, ARFRP1, HTRA2, ZNF56P, GTF2H4, RALBP1, NUTF2, DUS3L, CENPT, SCAMP4, ADAT3, CEP97, ZW10, COX7C, RAB30, ABCC5, CLEC16A, FAM193A, BRMS1L, RPP40, SLC38A9, TMEM43, CHCHD4, ZNF500, CNIH4,
PUS3, MED11, DDX25, FAM168A, ITPR1, TNFAIP1, IFT20, ATP5MF-PTCD1, ATP5MF, C12orf43, PES1, GEMIN6, TSC2, NTHL1, VRK1, PRAF2, RPIA, ZNF226, CBX1, DGCR8, CAPN15, POLK, CERT1, GPANK1, CSNK2B,
NEDD8-MDP1, NEDD8, GMPR2, RNASEH2C, MARS1, ARHGAP9, GTF2I, EEF1A1, ESCO2, ABCB8, KRR1, ZNF235, ADSS2, DGAT1, CANT1, ZNF140, CCDC117, ZNF224, RGPD2, RGPD1, CLP1, NCLN, PHLPP1, CLDND1, NUDT13,
ELOB, ZNF155, DAAM1, C19orf53, PGM2L1, SUGP1, MAU2, ABCF2, FYCO1, ATP5PO, JOSD2, ZBTB7A, METTL26, ZNF230, ACP6, MEN1, CDC6, IFTAP, FBXO9, PNPLA6, ZNF169, HBP1, CIC, RAB5C, NCOA3,
CTDP1, PEX26, TMED9, WDPCP, MDH1, CFL1, SNX16, ZNF189, TLE4, MRPL50, PLEKHA1, PRKCI, ARMH3, KIF20A, BRD8, SNX17, EIF2B4, VAPA, ZNF436, FBXL19, KATNAL1, ABLIM2, ZNF782, ZNF133, AKAP8,
RPS13, WDR46, PFDN6, FNTB, CDK8, ZNF473, VRK3, DNAJC18, PANK3, USP40, YWHAG, ZNF112, ZNF573, MTM1, GALM, CAND1, RAB1A, ATG4C, CREBL2, TMEM59, BICD2, ARL6, TOR2A, SLC7A6OS, PRMT7,
SIRT4, N4BP2L2, FDPS, HIRIP3, TSACC, CCT3, RPS6KB2, TMEM150A, GGPS1, ARID4B, RC3H2, SAP30, UBAC1, THOC6, HCFC1R1, NAA38, EHMT2, CYB5D1, C2, PRMT6, CMPK1, STARD10, HEXIM2, KBTBD8, FCSK,
BCORL1, CCPG1, PIERCE2, MXI1, RAD52, ZNF213, CCDC150, DIMT1, ZFP91, LPXN, AHCY, PDE6D, COPS7B, SNAPIN, NAPB, POLRMT, JTB, IFT70A, XRRA1, SPCS2, TMEM102, VAMP7, ASXL1, MEA1, KLHDC3,
EMSY, ZMYM6, RBM6, PHF23, CNOT1, SKP2, LMBRD2, GPKOW, DPF1, GDAP1, SESN1, CEP57L1, TERF2, RBM41, TRABD, ZNF221, ZNF449, SAMD12, RALGAPA2, NICN1, TOMM40, ZNF286A, SNX27, NRDE2, NDUFA2,
IK, LMNB2, ZC3H11A, PABPC1, SPATC1L, NOP16, HIGD2A, PSMD2, POMT2, GSTZ1, HAUS6, ZNF283, C19orf81, ARHGAP39, RPL15, NKIRAS1, GBA1, TMEM109, SERBP1, CSDE1, ZNF451, SF3B5, AMMECR1L, SERTAD3, CDC25A,
CDCA8, AIRIM, TIAL1, ZNF416, ZRANB3, R3HDM1, KANSL1, RCN3, IFT70B, GPR108, OTUD4, PRUNE1, MINDY1, RAB1B, TMEM186, PMM2, ABRAXAS2, ZNF554, CDK19, AMD1, ZNF277, DOCK4, GTF3C2, ZC4H2, TMEM208,
FBXL9P, FOCAD, ZNF583, ZNF181, RPS27A, CLHC1, ZNF45, SLC37A3, RPL23A, NUMA1, LRTOMT, BET1, UTP11, ALG14, ZNF284, RDH14, RPLP2, SMUG1, PPME1, LRRC45, CENPX, C2CD3, RPP30, TBC1D31, SIRT2,
NFKBIB, POLR2J3, TRMT1L, SWT1, PPP6C, ATL3, MED27, TOE1, MUTYH, ZNF227, DDX49, COPE, SSR2, ZSCAN20, TTLL4, LMTK3, PPP1R8, XPOT, EIF3D, PPP2R5B, TPX2, WRNIP1, TMED5, PCM1, ENOX2,
CCDC18, ZNF667, HSPE1-MOB4, HSPE1, HSPD1, AURKAIP1, EIF3CL, EIF3C, ZNF565, ZNF146, ACLY, ABCF3, SPDYE14, SPDYE10, HSCB, CHEK2, ZNF862, SPAST, ZNF180, KAT7, PSMC4, PRPF4, CDC26, ZNF268, TMEM127,
CIAO1, DNM2, PTRHD1, CENPO, OSCAR, NDUFA3, MRPL54, APBA3, VEZT, FGD6, NUTM2E, POLDIP3, LZTR1, NFXL1, ZNF184, L3MBTL2, NUP153, PSMD3, PSMA2, MRPL32, TOGARAM1, KLHL28, TBC1D23, ZNF513, CWC22,
ZNF324B, TCP1, MRPL18, GPD1L, TMEM259, UQCC4, STRN, IGSF9, MYL6B, SLC38A7, MED24, ZNF302, PRPF19, PRMT5, PDIA5, CLDN12, ZNF584, ZNF25, MRPS23, ZSWIM8, TMEM258, FEN1, ZNF24, MTR, SNRPD3,
GUCD1, SLF2, NFATC2IP, DNAJA3, ZNF74, SLC9D1, ETFDH, DDX47, DCUN1D2, C4orf46, ZSCAN5A, COX14, KLHL12, DSTYK, TRMT2A, TMUB2, RANBP1, POLR2E, TIMM13, EIF2S2, JARID2, ZNFX1, MRPS11, MRPL46, DNAJB12,
RPS26, ZNF17, ZBTB8B, TRPC4AP, TPR, ODR4, ATP5MC1, ZNF566, ZNF26, RAD51, CDK9, BABAM1, ADO, ARID5A, SPEF1, ATP6V1F, TEX19, DYNC2LI1, HMGN4, DCAF1, ZFP1, PTCD1, CPSF4, MVB12A, KCTD5,
ZSCAN32, ZNF174, SACM1L, PSMD11, CASTOR2, MRPL38, KAT2A, TRIM23, TRAPPC13, SHLD3, CBX8, HEXIM1, CALCOCO2, ACADVL, ZNF132, RIDA, POP1, LGMN, MAP2K6, CBR4, ZNF417, FH, CDCA4, BORCS7, WDR74,
IQGAP3, SELENOI, PARP2, ADGRF3, PSMD10, ATG4A, SESN2, MATCAP2, USP36, NDUFV1, NDUFS7, NUCB1, DPM2, MEX3A, LRWD1, LMNA, ALKBH4, SMIM30, NUP205, KLHL24, TMEM214, APH1A, LUC7L2, FMC1-LUC7L2, FMC1,
TUFM, SH2B1, SF3B2, CCNT2, SP4, ZNF548, YIPF2, TIMM29, THAP11, ZKSCAN5, TXNDC9, TIMM22, EIF5B, DHX8, COMMD9, RLIG1, PEX14, GOLGA7, IWS1, C8orf76, ALG10B, ZNF570, ZNF569, ITSN1, CRYZL1,
RAB8B, SYNRG, ZNF212, UBE2D1, PRIM1, FASTK, BRD3, ZNF567, ZNF3, EIF1B, UBE2N, GGH, NOL11, DCTN2, ABI1, ZNF790, KPNA3, ZNF529, SDHAF3, SH2D6, GUK1, PELI1, WDR81, ZNF773, WDR59,
WASHC4, RPS3, NR1D1, SRFBP1, RUVBL1, DMAC1, WRN, SLC3A2, PURG, SNW1, EXOSC4, DNAJC12, LOC100289561, RBM5, PROSER3, LSM10, SF3A3, IPO13, SNRPE, POLE3, CDK5RAP3, CCDC77, C9orf43, PAK2, MCM3,
GPR137, GID4, ATPAF2, ZFP14, WAPL, TCOF1, GAPVD1, CARS1, UCK1, KRABD3, ZNF345, DYNLL1, RRS1, ADRM1, RBL1, GET4, ENTREP3, PACC1, MED16, CLINT1, METTL8, LRRC37A3, DPP9, DCAF17, DAZAP1,
SART1, RPTOR, RNF10, PIGU, CDK4, NME1-NME2, NME1, MFN2, ATP13A2, ZNF383, LRPAP1, ITCH, PAF1, BAX, SMIM14, SRRM2, MRPL45, CTIF, ZNF829, ZNF568, PLA2G6, WDTC1, UBFD1, TSNAX, EARS2,
RPL6, DRC7, ZNF850, ZNF805, UBL7, MRPL10, LRRC46, FOXO4, ZNF530, ZNF324, TOR1AIP1, UCHL5, RUBCN, RO60, CEP350, ZNF879, ZNF274, CHCHD6, ZNF549, DNAAF2, RPAIN, NUP88, DPYSL5, AHCYL1, TDG,
RNF121, RETSAT, LOC100133315, RPL27, ERCC4, PARL, SF3B6, FAM228B, GOSR2, TAF8, NR6A1, KCNN3, PEX2, ZBTB40, USP30, ZNF79, ZNF571, ZNF540, TMEM147, SENP2, DENND1A, BDH2, WASHC3, PPP1R35, FAF2,
CMAS, CCDC59, ZNF550, ZNF547, TRAPPC2B, SH3BGRL2, IPO4, ZNF875, ZFR, SSBP1, PNPLA8, TLN1, CREB3, TMEM161A, RAB6A, MARCHF5, VCF1, CPEB3, CHMP5, CDK12, MTNAP1, C12orf57, BAG1, WIPF2, FSD1,
WDR19, VMP1, STAT3, SLC25A6, SLC12A6, PTRH2, WDR45B, UBA52, SMARCD2, NPAT, ATM, NUF2, LAMTOR4, GMPPA, VPS4A, KDM4D, CWC15, BCAS3, ZNF425, ZNF398, MICU1, MEGF8, BRMS1, ZSCAN18, ZC3H10,
NEK11, G6PC3, ASTE1, SCAND1, PSMD4, KLHL11, DRAP1, DNAJC5, C11orf68, LIN7B, ELL, CLPP, SGF29, EXO1, MORF4L1, TRIP4, RPS15, TRUB2, COQ4, RFC2, NOLC1, MAP3K14, EPRS1, MRPS16, SRRT
